Relations of Homo sapiens PTK7 in curated interaction databases, through Pathway Commons

PTK7 interacts with ACE2 (BioGRID) [PMID 36584595, 37499664]; ANPEP (BioGRID) [PMID 34709727]; ATP1B4 (BioGRID) [PMID 26186194, 33961781]; ATP2A3 (BioGRID) [PMID 33961781]; BTNL2 (BioGRID) [PMID 33961781]; BTNL8 (BioGRID) [PMID 26186194, 33961781]; C11orf52 (BioGRID) [PMID 34079125]; CANX (BioGRID) [PMID 35271311]; CCDC6 (BioGRID) [PMID 32062451]; CDC14A (IntAct/BioGRID) [PMID 28065597]; CEACAM21 (BioGRID) [PMID 26186194]; CEACAM8 (BioGRID) [PMID 33961781]; CLEC4A (BioGRID) [PMID 33961781]; CLEC4E (BioGRID) [PMID 34709727]; CLNK (IntAct/BioGRID) [PMID 25814554]; CTDSP2 (IntAct/BioGRID) [PMID 28065597]; CTNNB1 (IntAct) [PMID 21132015]; DNAJC5 (BioGRID) [PMID 33957083]; DPP4 (BioGRID) [PMID 34709727]; DUSP10 (IntAct/BioGRID) [PMID 28065597]; DUSP14 (IntAct/BioGRID) [PMID 28065597]; DUSP15 (IntAct/BioGRID) [PMID 28065597]; DUSP18 (IntAct/BioGRID) [PMID 28065597]; DUSP19 (IntAct/BioGRID) [PMID 28065597]; DUSP21 (IntAct/BioGRID) [PMID 28065597].
PTK7 interacts with DUSP26 (IntAct/BioGRID) [PMID 28065597]; DUSP29 (IntAct/BioGRID) [PMID 28065597]; ERBB2 (IntAct/BioGRID) [PMID 30898150, 35384245]; FGFR4 (IntAct/BioGRID) [PMID 35384245]; FLT4 (IntAct/BioGRID) [PMID 35384245]; HNF4A (BIND) [PMID 14988562]; HNRNPL (BioGRID) [PMID 28611215]; HRAS (IntAct/BioGRID) [PMID 30194290]; HSCB (IntAct/BioGRID) [PMID 28380382]; IGF1R (IntAct/BioGRID) [PMID 35384245]; ILKAP (IntAct/BioGRID) [PMID 28065597]; INSR (IntAct/BioGRID) [PMID 35384245]; KCNJ2 (IntAct) [PMID 32541000]; KRAS (IntAct/BioGRID) [PMID 30194290, 30639242, 34079125]; KRTAP1-3 (IntAct/BioGRID) [PMID 32296183]; KRTAP10-8 (IntAct/BioGRID) [PMID 32296183]; LAMP1 (IntAct/BioGRID) [PMID 29568061]; LGALS1 (BioGRID) [PMID 33961781]; LMBR1L (BioGRID) [PMID 31073040]; LRRC59 (BioGRID) [PMID 34079125]; LY86 (BioGRID) [PMID 33961781]; LYN (BioGRID) [PMID 34079125]; MARCHF8 (BioGRID) [PMID 32614325]; MDFI (IntAct/BioGRID) [PMID 32296183]; MET (IntAct/BioGRID) [PMID 35384245].
PTK7 interacts with MTMR1 (IntAct/BioGRID) [PMID 28065597]; MTMR10 (IntAct/BioGRID) [PMID 28065597]; MTMR6 (IntAct/BioGRID) [PMID 28065597]; MTMR9 (IntAct/BioGRID) [PMID 28065597]; MTUS2 (IntAct/BioGRID) [PMID 32296183]; NBPF19 (BioGRID) [PMID 32296183]; NCL (IntAct/BioGRID) [PMID 30021884]; NOTCH2NLA (BioGRID) [PMID 32296183]; NOTCH2NLC (IntAct) [PMID 32296183]; NRAS (IntAct/BioGRID) [PMID 30194290]; NRP1 (BioGRID) [PMID 34709727]; NTRK1 (BioGRID) [PMID 25921289]; NTRK3 (IntAct/BioGRID) [PMID 35384245]; PCM1 (BioGRID) [PMID 32062451]; PDGFRB (IntAct/BioGRID) [PMID 35384245]; PEBP1 (IntAct/BioGRID) [PMID 31980649]; PLD3 (BioGRID) [PMID 35007762]; PLD4 (BioGRID) [PMID 35007762]; PLEKHA4 (BioGRID) [PMID 31091453]; PPM1A (IntAct/BioGRID) [PMID 28065597]; PPM1B (IntAct/BioGRID) [PMID 28065597]; PPM1F (IntAct/BioGRID) [PMID 28065597]; PPM1G (BioGRID) [PMID 26344197]; PPM1K (IntAct/BioGRID) [PMID 28065597]; PPP3CA (IntAct/BioGRID) [PMID 28065597].
PTK7 interacts with PPP3CB (IntAct/BioGRID) [PMID 28065597]; PTEN (IntAct/BioGRID) [PMID 28065597]; PTPN11 (IntAct/BioGRID) [PMID 28065597]; PTPN12 (IntAct/BioGRID) [PMID 28065597]; PTPN6 (IntAct/BioGRID) [PMID 28065597]; PTPN7 (IntAct/BioGRID) [PMID 28065597]; PTPRO (IntAct/BioGRID) [PMID 28330616, 28675297]; PTPRR (IntAct/BioGRID) [PMID 28065597]; RET (BioGRID) [PMID 32062451]; RHOJ (BioGRID) [PMID 31871319]; RHOU (BioGRID) [PMID 31871319]; RNF128 (BioGRID) [PMID 32614325]; RNF4 (BioGRID) [PMID 29180619]; RYK (IntAct/BioGRID) [PMID 21875946, 35384245]; SCGB2A2 (BioGRID) [PMID 33961781]; SEC61B (BioGRID) [PMID 34079125]; SEMG1 (IntAct/BioGRID) [PMID 32707033]; SIRT5 (BioGRID) [PMID 35831314]; SMAD4 (BioGRID) [PMID 31932471]; STYX (IntAct/BioGRID) [PMID 28065597]; SUB1 (BioGRID) [PMID 35271311]; TGOLN2 (BioGRID) [PMID 35696571]; TMEM17 (IntAct/BioGRID) [PMID 26638075]; TMPRSS11B (BioGRID) [PMID 33961781, 34709727]; TMPRSS2 (BioGRID) [PMID 34709727].
PTK7 interacts with TMPRSS4 (BioGRID) [PMID 34709727]; TPTE (IntAct/BioGRID) [PMID 28065597]; TPTE2 (IntAct/BioGRID) [PMID 28065597]; TRAF6 (BioGRID) [PMID 36346305]; TRIM67 (BioGRID) [PMID 36215168]; TSHR (BioGRID) [PMID 26186194, 33961781]; TYRO3 (IntAct/BioGRID) [PMID 35384245]; ZRANB1 (BioGRID) [PMID 35944360].